Organism: Mus musculus
Source: miEAA, GO Annotations indirect mature

microRNAs (84):
- mmu-miR-15a-5p
- mmu-miR-7b-5p
- mmu-miR-466h-5p
- mmu-miR-129-5p
- mmu-miR-181a-5p
- mmu-miR-450b-5p
- mmu-miR-139-5p
- mmu-miR-296-5p
- mmu-miR-741-3p
- mmu-miR-18a-5p
- mmu-miR-124-5p
- mmu-miR-124-3p
- mmu-miR-185-5p
- mmu-miR-466l-3p
- mmu-miR-1198-5p
- mmu-miR-126a-3p
- mmu-miR-1187
- mmu-miR-136-5p
- mmu-miR-466l-5p
- mmu-miR-26a-5p
- mmu-miR-5114
- mmu-miR-21a-5p
- mmu-miR-122-5p
- mmu-miR-24-3p
- mmu-miR-10a-5p
- mmu-miR-466d-5p
- mmu-miR-340-5p
- mmu-miR-511-3p
- mmu-miR-466e-5p
- mmu-miR-664-3p
- mmu-miR-30c-5p
- mmu-miR-709
- mmu-miR-3473c
- mmu-miR-1a-3p
- mmu-miR-466m-5p
- mmu-miR-677-5p
- mmu-miR-686
- mmu-miR-546
- mmu-miR-7a-5p
- mmu-miR-9-5p
- mmu-miR-3473a
- mmu-miR-134-5p
- mmu-miR-653-5p
- mmu-miR-5101
- mmu-miR-3475-3p
- mmu-miR-34b-5p
- mmu-miR-1264-3p
- mmu-miR-493-3p
- mmu-miR-466j
- mmu-miR-452-5p
- mmu-miR-27b-3p
- mmu-miR-1298-5p
- mmu-miR-5133
- mmu-let-7b-5p
- mmu-miR-470-5p
- mmu-miR-451a
- mmu-miR-181b-5p
- mmu-miR-489-3p
- mmu-miR-466c-3p
- mmu-miR-10b-5p
- mmu-miR-128-3p
- mmu-miR-27a-3p
- mmu-miR-466p-5p
- mmu-miR-466i-5p
- mmu-miR-466b-3p
- mmu-miR-200c-3p
- mmu-miR-425-5p
- mmu-miR-466k
- mmu-miR-297a-5p
- mmu-miR-199a-3p
- mmu-miR-490-3p
- mmu-miR-3089-5p
- mmu-miR-149-5p
- mmu-miR-466p-3p
- mmu-miR-466a-5p
- mmu-miR-181d-5p
- mmu-miR-138-5p
- mmu-miR-669m-5p
- mmu-miR-181c-5p
- mmu-miR-126a-5p
- mmu-miR-145a-5p
- mmu-miR-29b-3p
- mmu-miR-882
- mmu-miR-362-5p

microRNA set: response to retinoic acid (GO:0032526)
